Organism: Macaca mulatta
Source: Gene Ontology annotations
Aspect: biological process
Evidence codes: IEA electronic annotation

Genes annotated directly (3):
- PLXNA4 (plexin A4): involved in, IEA
- PLXNA3 (plexin A3): involved in, IEA
- SEMA3F (semaphorin 3F): involved in, IEA

GO term: trigeminal nerve structural organization
The process that contributes to the act of creating the structural organization of the oculomotor nerve. This process pertains to the physical shaping of a rudimentary structure. The trigeminal nerve is composed of three large branches. They are the ophthalmic (V1, sensory), maxillary (V2, sensory) and mandibular (V3, motor and sensory) branches. The sensory ophthalmic branch travels through the superior orbital fissure and passes through the orbit to reach the skin of the forehead and top of the head. The maxillary nerve contains sensory branches that reach the pterygopalatine fossa via the inferior orbital fissure (face, cheek and upper teeth) and pterygopalatine canal (soft and hard palate, nasal cavity and pharynx). The motor part of the mandibular branch is distributed to the muscles of mastication, the mylohyoid muscle and the anterior belly of the digastric. The mandibular nerve also innervates the tensor veli palatini and tensor tympani muscles. The sensory part of the mandibular nerve is composed of branches that carry general sensory information from the mucous membranes of the mouth and cheek, anterior two-thirds of the tongue, lower teeth, skin of the lower jaw, side of the head and scalp and meninges of the anterior and middle cranial fossae.
Identifier: GO:0021637
Synonyms: trigeminal nerve structural organisation
Parent terms: is a cranial nerve structural organization; part of trigeminal nerve morphogenesis
